# aorta primordium

Organism: Drosophila melanogaster
Source: Alliance of Genome Resources curated wild-type expression

The region of the dorsal vessel primordium that gives rise to the embryonic/larval aorta.

Genes expressed here (1):
- Dg (Dystroglycan): (embryonic stage 13, immunohistochemistry) PMID:17215867; (embryonic stage 14, immunohistochemistry) PMID:17215867; 2 more

Identifier: FBbt:00005682
Parent terms: is a developing embryonic structure; is a circulatory system primordium; part of dorsal vessel primordium
